Organism: Homo sapiens
Source: ChEA3 tissue library, brain
Content: genes co-expressed with the factor in samples of this tissue

Co-expressed genes (300):
ONECUT3, ONECUT2, NEFM, FIMP1, GDAP1L1, RBP1, LBX1, STMN2, CDKN1C, HOXB5, TRIM67, EBF1, SCML4, HOXA3, ELAVL3, GADD45G, JPT1, HOXB3, PHF21B, NEFL, MLLT11, H3-3A, AP1S2, P2RX3, FGF18,
ELAVL4, SRRM4, TUBB2B, PBX2P1, DLL4, PCBP2, INA, MEIS2, CD24, ELAVL2, NREP, HOXB4, EBF3, ISL1, LHX5, GPC2, HOXC4, EIF1B, HCN4, KDM6B, STMN4, SLIT2, RP11-476J6.1, PBX1, BRIX1P1,
KCNH2, HOXB2, ARK2C, NGFR, MAB21L2, REM2, DCX, TCF15, BACH2, XKR4, TFAP2B, GREB1, TAGLN3, DUSP4, DLL1, SMPD3, PAFAH1B3, CRABP1, DCC, EPB41, CSNK1E, TUBA4B, KCNMB3P1, DPYSL4, PHOX2A,
PCDHB2, FNDC5, AL355480.3, HOXA1, HOXB7, SMARCA4, BCL7A, LIN28B, RP11-1217F2.9, MEX3A, CCNI, TMEM169, HOXD3, HOXA4, RP11-374M1.10, PAX2, RP11-702C7.2, PCBP4, GPR62, SIT1, ZNF428, SPSB4, RP11-350D17.3, SSUH2, TLX3,
RP11-710E1.1, NXPH4, SLC35F4, MPV17L2, RCOR2, LZTS1, ATP6V1G1, INSM1, CTD-2503O16.1, GLRX, SLC5A7, RARA, CDHR2, CHRNA3, TMSB10, RHOU, CHRNA5, MNX1, SEC11C, RP11-475D10.5, CTC-550M4.1, TM7SF2, VAX2, PPP1R14C, DLL3,
RP1-154J13.3, RP11-241J12.1, TPSG1, CTD-2335O3.2, FABP6, PAK2, PKIA, GFRA1, MIDN, PLPPR1, CIMIP2B, RNF122, MAP6, RANP9, TMEFF1, CCDC50, KLHL35, ADAM5, COTL1, TSG101, HOXA5, PTPN1, SKAP2, NELL1, ADGRG1,
CRACD, ZSWIM6, DEFA9P, OR13H1, NKAIN4, SSBP3, GABARAP, EPS8L1, CRMP1, MARCKSL1, CTC-260E6.7, PLA2G2E, FMC1, CRABP2, RP11-393K12.4, PHOX2B, TRAF4, ARID3A, RP4-633H17.2, OR56A7P, PRPS1P1, HES6, OR7A1P, AKR1C2, RP11-231C14.8,
GRAMD4P8, PRKX, DEGS2, MEIS1, AKR1C1, DNAJB5, RP11-93O14.1, RP11-113A11.3, GDF11, SLC6A18, ACE3P, RBFOX2, PIK3R3, TFAP2A, RP11-374I15.1, RP13-619I2.2, MTCO3P46, RP11-359H3.4, RP11-1137G4.4, RNASE8, COX7C, NOL4L, LIMD2, EEF1A1P40, RP11-170L3.2,
RP11-395I6.1, OR6C4, GREM2, DEFB133, AC008641.1, UBL5P1, HOXC5, CSTP1, OR10U1P, TUBA1A, LYPLA2, ERVW-2, RP11-834C11.7, ATG3P1, OR5D2P, RP11-74B21.1, RPL39P31, RNF152, AC104634.3, RNF44, RP11-331N16.1, CYP2A7P1, OR51F5P, RP11-510N19.2, RP11-338I24.1,
NHLH1, KRTAP9-2, RP11-146P2.1, TMSB4XP1, CTD-2314B22.2, MTND4LP21, RP11-512N21.1, OR9K2, SLC29A4P2, OR4C3, RBM22P12, MTND1P18, RP13-147D17.1, IGKV3D-7, RPL12P46, RP1-53C18.3, RP11-382A20.3, MARK3P3, ISCA1, RP1-107N3.2, CTD-2613O8.1, AC011431.1, RP11-338O1.3, RP11-234P3.2, RAD23BP1,
RP11-587P21.1, TRBV7-7, GAS2L1P1, KRTAP13-3, RP11-72I2.1, KRTAP10-6, RP11-383B24.3, OR5I1, CYP46A4P, AC092578.1, AC006022.4, DRD2, RP11-274B18.3, RP11-223J6.1, UGT2B25P, MTND1P26, SFTPA3P, XKR7, DPRXP7, CYP4A44P, TRAV35, ARL2BPP5, ZFTA, NRG1, TRBV25OR9-2,
SH2D3C, CTC-788C1.2, RP11-440E5.1, DEFB4B, PRRC2C, NSG1, UBXN11, RP11-541H12.1, PRR20A, PRR20B, PRR20D, PRR20E, SERF1AP1, NCOR1P3, FTLP18, OR52E3P, RBMY1B, RP11-11A9.2, OR10D5P, AC100821.1, CTB-79E8.3, IGKV2OR2-8, MREGP1, OR5AL2P, RP11-121C1.1

Transcription factor: ONECUT1 (one cut homeobox 1)
